spleen (part 4 of 6)
Mus musculus, Alliance of Genome Resources curated wild-type expression

Identifier: EMAPA:18767
Parent terms: is a hemolymphoid system gland; part of hemolymphoid system; part of immune system
Child terms with annotated genes: spleen capsule (28); spleen pulp (91); spleen smooth muscle (1); spleen trabeculum (24); spleen marginal zone (7); spleen marginal sinus (3); spleen vascular element (6)
Aspect: anatomical structure

Genes expressed here, continued:
- Rnf20: (TS28, knock-in reporter) PMID:24194600
- Fnta: (TS28, knock-in reporter) PMID:24194600; (TS28, RT-PCR)
- Lgi4: (TS28, knock-in reporter) PMID:24194600
- Itpr3: (TS28, RT-PCR) PMID:11860456
- Tubb4a: (TS28, RT-PCR) PMID:18603407
- Slc11a1: (TS28, RT-PCR)
- Fzd7: (TS28, RT-PCR) PMID:9160667; (TS28, RT-PCR) PMID:18800919
- Zfp101: (TS28, RT-PCR) PMID:15112104
- Lhfpl2: (TS28, RT-PCR) PMID:26964900
- Mthfd2: (TS28, RT-PCR) PMID:24733394
- Mypop: (TS28, RT-PCR) PMID:15615774
- Slc22a30: (TS28, RT-PCR) PMID:19417012
- H13: (TS28, RT-PCR) PMID:16730383; (TS28, northern) PMID:12972007
- Cul3: (TS28, western) PMID:10500095
- Mir320: (TS28, RT-PCR) PMID:17597072
- Osbpl7: (TS28, RT-PCR) PMID:12215260
- Efnb1: (TS28, northern) PMID:7649373
- Sox4os: (TS28, RT-PCR) PMID:26802803
- Dcp1a: (TS28, western) PMID:33813271
- Nabp1: (TS28, RT-PCR) PMID:23459151
- P3h2: (TS28, RT-PCR) PMID:19652424
- Ell: (TS28, northern) PMID:9037066
- Tek: (TS28, northern) PMID:8395828; (TS28, northern) PMID:1282811
- Tm4sf4: (TS28, knock-in reporter) PMID:24194600
- Pttg1: (TS28, knock-in reporter) PMID:24194600
- Klf2: (TS28, northern) PMID:7565748
- Ttpa: (TS28, RNase protection) PMID:10553000
- DXHXS423: (TS28, northern) PMID:7757076
- Cp: (TS28, knock-in reporter) PMID:24194600; (TS28, RT-PCR)
- Slc22a27: (TS28, RT-PCR) PMID:19417012
- Pcp4: (TS28, RT-PCR) PMID:8914602
- Klf13: (TS28, northern) PMID:10642511
- Atad3a: (TS28, western) PMID:24239551
- Tox4: (TS28, knock-in reporter) PMID:24194600
- Hcrtr1: (TS28, RT-PCR); (TS28, RT-PCR) PMID:15256537
- Dhfr: (TS28, RNase protection) PMID:1989904
- Fkbp8: (TS28, western) PMID:25077969
- Rtl6: (TS27, RT-PCR) PMID:36162816; (TS28, RT-PCR) PMID:15716091; 1 more
- Itga4: (TS28, northern) PMID:8522070; (TS28, RNA in situ) PMID:8522070; 1 more
- Mmd: (TS28, RT-PCR) PMID:18769639
- Enah: (TS28, RT-PCR) PMID:12672821; (TS28, RT-PCR) PMID:1420303
- Slc25a28: (TS28, northern) PMID:16511496
- Abhd3: (TS28, RT-PCR) PMID:11922611
- Asap1: (TS28, western) PMID:9819391; (TS28, northern) PMID:9819391
- Myl4: (TS28, RT-PCR)
- St7l (suppression of tumorigenicity 7-like): (TS28, RT-PCR) PMID:12060862
- Tbpl1: (TS28, RT-PCR) PMID:16412700
- Bcr: (TS28, RT-PCR) PMID:14614146
- Hoxa5: (TS28, RT-PCR) PMID:28363633; (TS26, RT-PCR) PMID:28363633
- Nubp2: (TS28, northern) PMID:10486206
- Ppfia1: (TS28, western) PMID:21618221
- Gcsam: (TS28, RT-PCR)
- Afap1l2: (TS28, knock-in reporter) PMID:24194600
- Map3k1: (TS28, RT-PCR)
- Ccng1: (TS28, RT-PCR)
- Nsun5: (TS28, knock-in reporter) PMID:24194600
- Csnk2a1: (TS28, RT-PCR)
- Ktn1: (TS28, northern) PMID:8912005
- Telo2: (TS28, RT-PCR) PMID:18160036
- Abcg1: (TS28, RT-PCR); (TS28, northern) PMID:8703120
- Hc: (TS28, RT-PCR) PMID:8138038; (TS28, knock-in reporter) PMID:24194600; 1 more
- Fgl2: (TS28, RT-PCR) PMID:31202927
- Efhb: (TS28, RT-PCR) PMID:15112104
- St14: (TS28, RT-PCR) PMID:20152175
- Smyd5: (TS28, RT-PCR) PMID:20305823
- Pappa: (TS28, RT-PCR) PMID:21586553
- Kif3a: (TS28, northern) PMID:7559760
- C1ra: (TS28, knock-in reporter) PMID:24194600
- Ssh3: (TS28, northern) PMID:14531860
- Zfp961: (TS28, knock-in reporter) PMID:24194600
- Fam120b: (TS28, western) PMID:17595322; (TS28, northern) PMID:17595322
- Esm1: (TS28, RNA in situ) PMID:16956626; (TS28, northern) PMID:16956626; 1 more
- Rffl: (TS28, RT-PCR) PMID:12383505
- Epor: (TS28, RT-PCR) PMID:18800919
- Cmtr2: (TS28, knock-in reporter) PMID:24194600
- Msc: (TS28, RNase protection) PMID:9767165
- Prokr2: (TS28, RT-PCR) PMID:12617826
- Cilp: (TS28, RT-PCR) PMID:21880736
- Mapk6 (mitogen-activated protein kinase 6): (TS28, northern) PMID:10657254
- Glmp: (TS28, northern) PMID:11444019
- Ngf: (TS28, RT-PCR)
- Clk4: (TS28, RT-PCR) PMID:9339371
- Cdh17: (TS28, northern) PMID:11376485
- Adipor1: (TS28, RT-PCR); (TS28, RT-PCR) PMID:18769639
- Majin: (TS28, RT-PCR) PMID:34326397
- Slc9a1: (TS28, RT-PCR) PMID:21574244
- S1pr3: (TS28, northern) PMID:9931453; (TS28, northern) PMID:11443127
- Lats2: (TS28, RT-PCR); (TS28, knock-in reporter)
- Irak1bp1: (TS28, northern) PMID:11096118
- Fam217b: (TS28, knock-in reporter) PMID:24194600
- Ptdss2: (TS28, northern) PMID:12361952
- Pomt2: (TS28, northern) PMID:15383666
- Dlc1: (TS28, western) PMID:20199662; (TS28, RT-PCR) PMID:20199662
- Mertk: (TS28, RT-PCR) PMID:7784083; (TS28, northern) PMID:7784083
- Tubb2a: (TS27, northern) PMID:3839797; (TS28, RT-PCR); 1 more
- Cd44 (CD44 antigen): (TS28, RT-PCR)
- Daxx: (TS28, RT-PCR) PMID:15112104
- Ppm1f: (TS28, RT-PCR)
- Adam2: (TS28, RT-PCR)
- Jak3: (TS28, RT-PCR)
- Hspa1l (heat shock protein 1-like): (TS28, RT-PCR)
- Ddx3x: (TS28, RT-PCR) PMID:16728723; (TS28, RT-PCR)
- Gfra4: (TS28, northern) PMID:10860579
- A2ml1: (TS28, RT-PCR) PMID:30899053
- Elovl1: (TS28, RT-PCR) PMID:21574244
- Blnk (B cell linker): (TS28, northern) PMID:9683264
- Fam120c: (TS28, RT-PCR) PMID:14585507
- Phf14: (TS28, northern) PMID:22730381
- Clu (clusterin): (TS24, RNA in situ) PMID:8354695; (TS28, northern) PMID:8354695; 1 more
- Prkar1b: (TS28, RT-PCR)
- Hdac10: (TS28, northern) PMID:11677242; (TS28, knock-in reporter) PMID:24194600
- Racgap1: (TS28, northern) PMID:11287179
- Cdkn2a: (TS28, RT-PCR) PMID:9244355; (TS28, western) PMID:9244355
- Erg: (TS28, immunohistochemistry) PMID:21060730
- Stra6: (TS28, northern) PMID:9203140
- Aph1a: (TS28, knock-in reporter) PMID:24194600
- Nsrp1: (TS28, western) PMID:34037780
- Slc11a2: (TS28, RT-PCR) PMID:8661115
- Pcdhga12: (TS25, RT-PCR) PMID:19956686
- Smarca5: (TS28, northern) PMID:11359880
- Gne: (TS28, northern) PMID:10103025; (TS28, RT-PCR) PMID:23266873
- Col6a5: (TS28, RT-PCR) PMID:18276594
- Fem1a: (TS28, northern) PMID:9828124
- Ube2c: (TS28, knock-in reporter) PMID:24194600
- Sbds: (TS28, western) PMID:16914746; (TS28, northern) PMID:16914746
- G6pdx: (TS28, RT-PCR) PMID:9169132; (TS28, northern) PMID:9169132
- Slc20a2: (TS28, RT-PCR) PMID:8754824
- Socs2 (suppressor of cytokine signaling 2): (TS28, northern) PMID:11401434
- Nr5a1: (TS27, immunohistochemistry) PMID:10029587; (TS24, immunohistochemistry) PMID:15899914; 8 more
- Ncapg2: (TS28, northern) PMID:14729962
- Syt9: (TS28, RT-PCR) PMID:17431699
- Mfge8: (TS28, RT-PCR) PMID:15951990
- Rasd1: (TS28, knock-in reporter) PMID:24194600
- Il4 (interleukin 4): (TS28, RT-PCR) PMID:8626013; (TS25, RT-PCR) PMID:25263125
- Tor2a: (TS28, western) PMID:20015956
- Blk: (TS28, knock-in reporter) PMID:24194600
- Hhip (Hedgehog-interacting protein): (TS28, RT-PCR) PMID:31202927
- Rnf166: (TS28, western) PMID:33130818; (TS28, RT-PCR) PMID:33130818
- Dync1i2: (TS28, northern) PMID:10049579; (TS28, RT-PCR) PMID:20657784; 1 more
- Vps13c: (TS28, RT-PCR) PMID:23055939
- Llgl1: (TS28, northern) PMID:8103190
- Dbnl: (TS28, northern) PMID:10637315; (TS28, western) PMID:10637315
- Psme1: (TS28, knock-in reporter) PMID:24194600
- Marchf3: (TS28, knock-in reporter) PMID:24194600
- Igfbp4: (TS28, northern) PMID:7529732
- Stam2 (signal transducing adaptor molecule (SH3 domain and ITAM motif) 2): (TS25, knock-in reporter) PMID:22143071; (TS24, knock-in reporter) PMID:22143071; 1 more
- Kat8: (TS28, northern) PMID:17517537
- Tmem184b (transmembrane protein 184b): (TS28, knock-in reporter) PMID:24194600
- Vrk1: (TS24, RT-PCR) PMID:12782311; (TS25, RT-PCR) PMID:12782311; 1 more
- Tcf7: (TS24, RNA in situ) PMID:15226823; (TS28, RT-PCR) PMID:14512296; 1 more
- Tmx2: (TS28, knock-in reporter) PMID:24194600
- Frat1: (TS28, northern) PMID:10534617; (TS28, northern) PMID:9034327; 1 more
- Apln: (TS28, knock-in reporter) PMID:24194600
- Kif3c: (TS28, knock-in reporter) PMID:24194600
- Oxr1: (TS28, RT-PCR) PMID:26668325
- Ncam1: (TS28, northern) PMID:9499389
- Rgs4: (TS28, RT-PCR); (TS28, knock-in reporter)
- Cyp1b1: (TS28, RT-PCR) PMID:15752708; (TS28, RT-PCR) PMID:12745259
- Vps39: (TS28, knock-in reporter) PMID:24194600; (TS28, RT-PCR) PMID:20961651; 2 more
- Slc22a26: (TS28, RT-PCR) PMID:19417012
- Nxf1: (TS28, RT-PCR) PMID:23675524
- Tm9sf2 (transmembrane 9 superfamily member 2): (TS28, northern) PMID:12433684; (TS28, western) PMID:38719197
- Spaca9: (TS28, RT-PCR) PMID:27914912
- Gsdme: (TS28, RT-PCR)
- Mpc1: (TS28, western) PMID:27176894
- Cdkl5 (cyclin dependent kinase like 5): (TS28, RT-PCR) PMID:27315173; (TS28, northern) PMID:9721213
- Ryr3: (TS28, RT-PCR) PMID:8898078
- Sod1: (TS28, northern) PMID:8165054
- Slc19a2: (TS28, RT-PCR) PMID:12031504
- Bhlhe40: (TS28, northern) PMID:17502421; (TS28, knock-in reporter) PMID:24194600
- Csf3: (TS27, RT-PCR) PMID:8138038; (TS28, RT-PCR) PMID:8138038
- Mthfd1: (TS28, RT-PCR) PMID:24733394
- Cdc45 (cell division cycle 45): (TS28, RT-PCR) PMID:14614146
- C9orf72: (TS28, knock-in reporter) PMID:24194600
- Abhd2: (TS28, RT-PCR) PMID:11922611; (TS28, northern) PMID:15721306; 1 more
- Cilp2: (TS28, RT-PCR) PMID:21880736
- Clca3a1: (TS28, RT-PCR) PMID:11483609; (TS28, RT-PCR) PMID:19210762
- Aktip: (TS28, northern) PMID:9383278
- Hexb (hexosaminidase B): (TS28, northern) PMID:7918686
- Nif3l1: (TS28, northern) PMID:11124544
- Cdan1: (TS28, knock-in reporter) PMID:24194600
- Igfbp7: (TS28, knock-in reporter) PMID:24194600; (TS28, RT-PCR)
- Cacna2d3: (TS28, RT-PCR); (TS28, knock-in reporter) PMID:24194600
- Tbxa2r: (TS28, RT-PCR)
- Ppp1r16b: (TS28, northern) PMID:12638124
- Pias1: (TS28, RT-PCR) PMID:10854042
- Rln3: (TS28, knock-in reporter) PMID:24194600
- Tcea1: (TS28, RT-PCR) PMID:23169579; (TS28, northern) PMID:9685180
- Ankrd37 (ankyrin repeat domain 37): (TS28, RT-PCR) PMID:31202927
- Dnaaf4: (TS28, knock-in reporter) PMID:24194600; (TS28, RT-PCR) PMID:31107948
- Rpgr: (TS28, northern) PMID:9677393
- Akt3: (TS28, RT-PCR) PMID:12783884; (TS27, western) PMID:16287854; 1 more
- Tbck: (TS28, knock-in reporter) PMID:24194600
- Med13: (TS28, northern) PMID:12093747
- Pot1b: (TS28, RT-PCR) PMID:16839877; (TS28, RT-PCR) PMID:17053789
- Bcl3: (TS28, knock-in reporter) PMID:24194600
- Unc93b1: (TS28, RT-PCR) PMID:34589086
- Fkbpl: (TS28, RT-PCR) PMID:25767277
- Lum: (TS28, knock-in reporter) PMID:24194600
- Slc6a9: (TS28, RT-PCR)
- Pigq: (TS28, knock-in reporter) PMID:24194600
- Cyp3a13: (TS28, RT-PCR) PMID:12745259
- Tk1: (TS28, northern) PMID:9052931
- Zbtb4: (TS28, knock-in reporter) PMID:24194600
- Tmem158: (TS28, RT-PCR) PMID:16964279
- D11Pas29: (TS28, RT-PCR) PMID:12383505
- Ywhaq: (TS28, RT-PCR)
- Mrm3: (TS28, knock-in reporter) PMID:24194600
- Alpl: (TS28, RT-PCR) PMID:18997814
- Wtap: (TS28, RT-PCR) PMID:11001926
- Marchf2: (TS28, RT-PCR) PMID:15112104
- Faf1: (TS28, western) PMID:18303090; (TS28, RT-PCR)
- Rpl24: (TS28, northern) PMID:19273598; (TS28, western) PMID:19273598
- Rad51d (RAD51 paralog D): (TS28, RT-PCR) PMID:12383505
- Slc23a3: (TS28, RT-PCR)
- Birc6: (TS28, northern) PMID:9628897
- Pcp4l1: (TS28, knock-in reporter) PMID:24194600
- Vrk3: (TS24, RT-PCR) PMID:12782311; (TS28, RT-PCR) PMID:12782311; 1 more
- Gnal: (TS28, RT-PCR) PMID:8858601
- Foxk1: (TS28, RT-PCR) PMID:9271401
- St3gal1: (TS27, northern) PMID:9184827; (TS28, RT-PCR) PMID:10381338; 1 more
- Lpar3: (TS28, RT-PCR) PMID:11313151; (TS28, RT-PCR) PMID:31202927
- Yy2: (TS24, RT-PCR) PMID:19638226; (TS28, RT-PCR) PMID:19638226
- Wnt2: (TS28, northern) PMID:17943183; (TS28, RT-PCR) PMID:18800919
- Pum2: (TS28, northern) PMID:11780640; (TS28, knock-in reporter) PMID:24194600
- Atp6v0a4: (TS28, knock-in reporter) PMID:24194600; (TS28, RT-PCR) PMID:17971301
- Magi1: (TS28, northern) PMID:9395497
- Thsd4: (TS28, RT-PCR) PMID:19940141
- Emc8: (TS28, knock-in reporter) PMID:24194600
- Kcnh1: (TS28, RT-PCR)
- Ppm1e: (TS28, RT-PCR) PMID:31202927
- Rasgrp4: (TS28, RT-PCR) PMID:12817022
- Rab11fip4 (RAB11 family interacting protein 4 (class II)): (TS27, RT-PCR) PMID:17089410; (TS28, RT-PCR) PMID:17089410
- Sostdc1 (sclerostin domain containing 1): (TS28, RT-PCR) PMID:12617826
- Als2: (TS28, western) PMID:18558633
- Sirt7: (TS28, northern) PMID:16618798; (TS28, western) PMID:16618798
- Usp25: (TS28, northern) PMID:10644437
- Sox5: (TS27, northern) PMID:9755172
- Ltbp1: (TS28, northern) PMID:12711389
- Ostm1: (TS28, RNA in situ) PMID:12627228; (TS28, northern) PMID:12627228
- Tbcb: (TS28, northern) PMID:17217416
- Hand2: (TS28, RT-PCR) PMID:31273086
- Elavl4: (TS28, RT-PCR) PMID:20584986
- Ica1: (TS28, northern) PMID:8603775
- Cdkn1b: (TS28, immunohistochemistry) PMID:11218061; (TS27, immunohistochemistry) PMID:11218061; 1 more
- Fzd1: (TS28, RT-PCR) PMID:18800919; (TS28, RT-PCR); 1 more
- Spry4: (TS28, knock-in reporter) PMID:29964027
- Kcnc1: (TS28, RT-PCR) PMID:18603407
- Gng8: (TS28, RT-PCR) PMID:8858601
- Sh3gl1 (SH3-domain GRB2-like 1): (TS28, northern) PMID:10816441
- Tfeb: (TS28, northern) PMID:9806910
- Cpz: (TS28, immunohistochemistry) PMID:11287206
- Dlgap5: (TS28, northern) PMID:18676373
- Atxn7: (TS28, northern) PMID:12039035; (TS28, western) PMID:12039035
- Coro1a: (TS28, northern) PMID:9778037; (TS28, knock-in reporter) PMID:24194600
- Ing1: (TS28, northern) PMID:10542254
- Birc5 (baculoviral IAP repeat-containing 5): (TS28, northern) PMID:9990045
- Thbs1: (TS28, knock-in reporter) PMID:24194600
- Ankrd17: (TS28, RT-PCR) PMID:17431699
- Fras1: (TS28, RT-PCR) PMID:17462874
- Ptbp1: (TS28, northern) PMID:11231079
- Nkd1: (TS28, northern) PMID:15546883
- Slc1a2: (TS28, RT-PCR)
- Tbp: (TS28, RT-PCR) PMID:16412700; (TS28, RT-PCR) PMID:8626013; 1 more
- D11Pas76: (TS28, RT-PCR) PMID:12383505
- Raver1: (TS28, northern) PMID:16051233
- Ccl9: (TS28, RT-PCR)
- Edn1: (TS28, RT-PCR) PMID:10194519; (TS28, RT-PCR)
- Dram2: (TS28, knock-in reporter) PMID:24194600
- Hnrnpm: (TS28, RT-PCR) PMID:15112104
- Skil: (TS28, RT-PCR) PMID:12861029; (TS28, RT-PCR) PMID:22767605; 1 more
- Bbs9: (TS28, RT-PCR) PMID:23055939
- Neo1: (TS28, RT-PCR) PMID:9264410; (TS28, northern) PMID:9264410
- Pigh: (TS28, knock-in reporter) PMID:24194600
- Alg11: (TS28, knock-in reporter) PMID:24194600
- Tubb5: (TS27, northern) PMID:3839797; (TS28, northern) PMID:3839797; 2 more
- Acp2: (TS28, northern) PMID:1506664
- Pla2g7: (TS28, RT-PCR) PMID:19164599
- Rps6: (TS28, western) PMID:19273598
- Rnf31: (TS28, knock-in reporter) PMID:24194600; (TS28, RT-PCR) PMID:11345588
- Sh3pxd2a: (TS28, northern) PMID:9687503
- Rhag: (TS28, northern) PMID:10495887
- Ifitm5: (TS28, RT-PCR) PMID:18505827
- Tcof1: (TS28, RT-PCR) PMID:9158147; (TS28, northern) PMID:9299440
- Zfp36: (TS28, northern) PMID:1699942; (TS28, RT-PCR)
- Drd5: (TS28, RT-PCR)
- Prkn: (TS28, western) PMID:11675120
- Nbas: (TS24, immunohistochemistry) PMID:29929043
- Themis: (TS28, northern) PMID:19597498
- Tradd: (TS28, RT-PCR) PMID:15537664
- Cdnf: (TS28, western) PMID:17611540; (TS28, RT-PCR) PMID:17611540
- Pglyrp4: (TS28, immunohistochemistry) PMID:15177568; (TS28, RT-PCR) PMID:15177568
- Ube2j1: (TS28, knock-in reporter) PMID:24194600
- Hoxb7: (TS27, RT-PCR) PMID:9108390; (TS25, RT-PCR) PMID:9108390; 2 more
- Polk: (TS28, RT-PCR) PMID:11733032
- Pcdhga2: (TS25, RT-PCR) PMID:19956686
- Isca1: (TS28, knock-in reporter) PMID:24194600
- Mecp2: (TS28, northern) PMID:11809720; (TS28, RT-PCR) PMID:15780747; 1 more
- Nol4l: (TS28, knock-in reporter) PMID:24194600
- Gfra2: (TS28, northern) PMID:9452475
- Zfhx3: (TS28, RT-PCR) PMID:23300874
- Ptprc: (TS28, RT-PCR) PMID:16943360; (TS28, immunohistochemistry) PMID:23601687; 5 more
- Cox7a2 (cytochrome c oxidase subunit 7A2): (TS28, northern) PMID:9615220
- Idh2 (isocitrate dehydrogenase 2 (NADP+), mitochondrial): (TS28, RT-PCR)
- Oxtr: (TS28, knock-in reporter) PMID:24194600
- Zfp367: (TS28, RT-PCR) PMID:15344908
- Atp5f1a: (TS28, western) PMID:23889209
- Lrp2: (TS28, RT-PCR) PMID:23430977
- Csrnp2: (TS28, northern) PMID:17726538
- Prss2: (TS28, knock-in reporter) PMID:24194600
- Bmp5: (TS28, northern) PMID:1460021
- Cd164: (TS28, northern) PMID:10491205
- Il3: (TS27, RT-PCR) PMID:8138038; (TS28, RT-PCR) PMID:8138038
- Smoc2: (TS28, knock-in reporter) PMID:24194600
- Atrnl1: (TS28, northern) PMID:14531729
- Smyd2: (TS28, northern) PMID:16805913; (TS28, RT-PCR) PMID:20305823
- Pdpn: (TS28, immunohistochemistry) PMID:17628549; (TS27, immunohistochemistry) PMID:17628549; 2 more
- Ly96: (TS28, northern) PMID:10891475
- Ikzf5 (IKAROS family zinc finger 5): (TS28, knock-in reporter) PMID:24194600
- E4f1: (TS28, northern) PMID:9530632
- Ppm1d: (TS28, RT-PCR) PMID:10756097
- Stx16: (TS28, knock-in reporter) PMID:24194600
- Map4: (TS28, northern) PMID:9626500
- Hemgn: (TS28, northern) PMID:11404085; (TS28, knock-in reporter) PMID:24194600
- Hinfp: (TS28, knock-in reporter) PMID:21605641; (TS27, RT-PCR) PMID:21605641; 1 more
- Igf2bp2: (TS28, western) PMID:21576258
- Lclat1: (TS28, RT-PCR) PMID:17675553
- Phospho1: (TS28, RT-PCR) PMID:31202927
- Ifitm2: (TS28, RT-PCR) PMID:18505827
- Paox: (TS28, RT-PCR) PMID:12660232
- Comt: (TS28, RT-PCR) PMID:14614146; (TS28, knock-in reporter) PMID:24194600
- Traip: (TS28, RT-PCR) PMID:17927961
- Pcgf1: (TS28, knock-in reporter) PMID:24194600; (TS28, northern) PMID:11287196
- Zfp275: (TS28, RT-PCR) PMID:8828036
- H2-T22: (TS28, RT-PCR) PMID:18416856
- Adam10: (TS28, RNA in situ) PMID:11032903; (TS24, western) PMID:19213735
- Adamtsl4: (TS28, RT-PCR) PMID:12706885
- Prcc: (TS28, northern) PMID:11435707
- Itga8: (TS28, knock-in reporter) PMID:24194600
- Slc22a29: (TS28, RT-PCR) PMID:19417012
- Zfp185: (TS28, RT-PCR) PMID:8828036
- Gata3un (Gata3 upstream neighbor): (TS28, RT-PCR) PMID:28819115
- Flrt3: (TS28, northern) PMID:16872596
- Prdx1: (TS28, northern) PMID:10548725; (TS28, RT-PCR) PMID:10548725
- R3hdm1 (R3H domain containing 1): (TS28, knock-in reporter) PMID:24194600
- Drp2: (TS28, RT-PCR)
- Gpsm2: (TS28, northern) PMID:12571286
- Pglyrp3: (TS28, RT-PCR) PMID:15177568; (TS28, immunohistochemistry) PMID:15177568
- Dhx29: (TS28, knock-in reporter) PMID:24194600
- Atp9a: (TS28, RT-PCR) PMID:11161784
- Ppp1r15a: (TS28, northern) PMID:12824288
- Npm3: (TS28, northern) PMID:9177783
- Wnt3: (TS28, RT-PCR)
- Abcc12: (TS28, RT-PCR) PMID:12801629
- Rgs3: (TS28, RT-PCR) PMID:12036301; (TS28, northern) PMID:12036301
- Abi1: (TS28, RT-PCR)
- Rpl10a: (TS28, northern) PMID:7609734
- Kremen2: (TS28, RT-PCR) PMID:12421700
- Dvl3: (TS28, RT-PCR)
- Lsm14b: (TS28, RT-PCR) PMID:37889087
- Chuk: (TS28, RT-PCR) PMID:19703589; (TS28, RT-PCR)
- Hacl1: (TS28, knock-in reporter) PMID:24194600
- Ptprm: (TS28, northern) PMID:9510027
- Pard6a: (TS28, RT-PCR) PMID:15537664
- D11Pas59: (TS28, RT-PCR) PMID:12383505
- Mars2: (TS28, knock-in reporter) PMID:24194600
- Slc1a1: (TS28, knock-in reporter) PMID:24194600
- Itln1: (TS28, immunohistochemistry) PMID:15222482; (TS28, RT-PCR) PMID:15222482
- Acsf2: (TS28, knock-in reporter) PMID:24194600
- Rps6kl1: (TS28, knock-in reporter) PMID:24194600
- Ybx1: (TS28, western) PMID:16954378
- Fgfr4: (TS28, RT-PCR) PMID:18186042
- Tardbp: (TS28, western) PMID:20198480
- Csf1: (TS28, RT-PCR) PMID:20504948
- Dnajb3: (TS28, knock-in reporter) PMID:24194600
- Fmr1: (TS28, RT-PCR) PMID:19362146; (TS28, northern) PMID:19362146
- Abhd14a (abhydrolase domain containing 14A): (TS28, RT-PCR) PMID:14667578
- Ch25h: (TS28, knock-in reporter) PMID:24194600
- Arnt: (TS25, RNA in situ) PMID:12502753; (TS27, RNA in situ) PMID:12502753; 1 more
- Slc39a2: (TS28, RT-PCR) PMID:14525987
- Sptssa (serine palmitoyltransferase, small subunit A): (TS28, knock-in reporter) PMID:24194600
- Camk4: (TS28, RT-PCR)
- 2310061I04Rik: (TS28, RT-PCR) PMID:17431699
- Ppp2r5e: (TS28, northern) PMID:15095873
- Tead1 (TEA domain family member 1): (TS28, northern) PMID:9169843
- Man1c1: (TS28, northern) PMID:17121831
- Abl1: (TS28, western) PMID:9883720
- Fhod3: (TS28, RT-PCR) PMID:26272686
- Diaph3: (TS28, RT-PCR) PMID:26272686
- Prss29: (TS28, RT-PCR) PMID:14583634
- P2ry1: (TS28, RT-PCR)
- Ptgs1 (prostaglandin-endoperoxide synthase 1): (TS26, western) PMID:20236942
- Twist2: (TS28, knock-in reporter) PMID:24194600
- Smarcd3: (TS28, RT-PCR) PMID:14701856
- Pdgfra: (TS28, RT-PCR) PMID:30654933
- Sult2a1: (TS28, RT-PCR) PMID:12639899
- Fadd: (TS28, western) PMID:31519886; (TS28, knock-in reporter) PMID:24194600; 1 more
- Snai2: (TS28, knock-in reporter) PMID:24194600
- Wasl: (TS28, RT-PCR) PMID:16723544
- Snap25: (TS27, western) PMID:37113766
- H4c16: (TS28, RT-PCR) PMID:21605641; (TS27, RT-PCR) PMID:21605641
- Cdc42: (TS28, RT-PCR)
- Npy1r: (TS28, northern) PMID:8530415
- Ern1: (TS28, RT-PCR) PMID:11146108
- Smad2 (SMAD family member 2): (TS28, RT-PCR) PMID:9566949
- Tcf7l2: (TS28, RT-PCR) PMID:11845287; (TS28, northern) PMID:9880534
- Gipc3: (TS28, RT-PCR) PMID:11836631
- Pelo: (TS28, western) PMID:30707697
- Clpb: (TS28, western) PMID:41424860
- Dstn: (TS28, northern) PMID:11809832; (TS28, western) PMID:15649475; 1 more
- Parpbp: (TS28, knock-in reporter) PMID:24194600
- Mir214: (TS28, RT-PCR) PMID:20534588
- Il11ra1: (TS28, RT-PCR) PMID:8973540; (TS28, RT-PCR) PMID:9073505; 1 more
- Zfp346 (zinc finger protein 346): (TS28, knock-in reporter) PMID:24194600
- Ylpm1: (TS28, knock-in reporter) PMID:24194600
- Ap2b1: (TS28, RT-PCR) PMID:12383505
- Bacc1: (TS28, knock-in reporter) PMID:24194600
- H2-Q6: (TS28, RT-PCR) PMID:9746747; (TS28, RT-PCR) PMID:8952959; 1 more
- Ece2: (TS28, northern) PMID:10811845
- Chn1 (chimerin 1): (TS28, knock-in reporter) PMID:24194600
- Pkn3: (TS28, knock-in reporter) PMID:24194600
- Rnf186: (TS28, knock-in reporter) PMID:24194600
- Gabra3: (TS28, RT-PCR)
- Nfic: (TS28, northern) PMID:9056636
- Gcn1: (TS26, RT-PCR) PMID:32324833
- Tagln2: (TS28, northern) PMID:12049783
- Vtcn1: (TS28, RT-PCR) PMID:12920180
- Bbc3 (BCL2 binding component 3): (TS28, RT-PCR) PMID:24013501; (TS28, western) PMID:24013501
- Ccnd1: (TS28, western) PMID:10380928; (TS28, western) PMID:17699765; 3 more
- Cnr1: (TS28, RT-PCR)
- S1pr2: (TS28, northern) PMID:11443127; (TS28, northern) PMID:9931453
- Sfxn1: (TS28, knock-in reporter) PMID:24194600
- Ptch1: (TS28, RT-PCR) PMID:16934747
- Pfn2: (TS28, western) PMID:11274401
- Fto (FTO alpha-ketoglutarate dependent dioxygenase): (TS28, RT-PCR) PMID:10501967
- Fzd10: (TS28, RT-PCR)
- Nek7: (TS28, northern) PMID:10964517; (TS28, knock-in reporter) PMID:24194600
- Mafg: (TS28, knock-in reporter) PMID:9679061; (TS28, RT-PCR) PMID:10409670
- Sst: (TS28, knock-in reporter) PMID:24194600
- Abt1: (TS28, northern) PMID:10648625
- F7: (TS28, RT-PCR)
- Tmprss13: (TS28, RT-PCR)
- Cpd: (TS28, RT-PCR) PMID:41026541
- Cbx5 (chromobox 5): (TS28, RT-PCR) PMID:22670227; (TS26, knock-in reporter) PMID:22670227; 2 more
- Mmp17: (TS28, RT-PCR)
- Hivep1: (TS27, northern) PMID:10825206
- Lmo4 (LIM domain only 4): (TS28, northern) PMID:9840944; (TS28, northern) PMID:9736723; 1 more
- Rogdi: (TS28, RT-PCR) PMID:11740862
- Zfp830: (TS28, northern) PMID:15988037
- Tprn: (TS28, knock-in reporter) PMID:24194600
- Rabac1: (TS28, knock-in reporter) PMID:24194600
- Prickle1: (TS28, RT-PCR) PMID:17868671
- Adipor2: (TS28, knock-in reporter) PMID:24194600; (TS28, knock-in reporter); 1 more
- Pnpla1 (patatin-like phospholipase domain containing 1): (TS26, RT-PCR) PMID:28369476
- Vim: (TS27, immunohistochemistry) PMID:10029587; (TS26, immunohistochemistry) PMID:15899914
- Pla2g12a: (TS28, RT-PCR) PMID:11278438
- Atp8a1: (TS28, knock-in reporter); (TS28, RT-PCR)
- C1ql3: (TS28, RT-PCR) PMID:21378161
- Mir219a-1: (TS28, RT-PCR) PMID:17597072
- Ezr: (TS28, RT-PCR)
- Gpr156: (TS28, knock-in reporter) PMID:24194600
- Sirt6 (sirtuin 6): (TS28, western) PMID:15795229; (TS28, northern) PMID:15795229
- Rtn4ip1: (TS28, knock-in reporter) PMID:24194600
- Plk1: (TS28, northern) PMID:21772266; (TS28, western) PMID:21772266
- Ptger1: (TS28, RT-PCR)
- Map7: (TS28, northern) PMID:9745708; (TS28, western) PMID:9745708; 1 more
- Ephb4: (TS28, northern) PMID:7478528; (TS28, RT-PCR)
- Chek1: (TS28, northern) PMID:9278511
- Med15: (TS27, RT-PCR) PMID:39379383; (TS26, RT-PCR) PMID:39379383; 2 more
- Nek6: (TS28, northern) PMID:10964517
- Tnn: (TS28, northern) PMID:17395156
- Vwc2: (TS28, RT-PCR) PMID:19852960
- Acvr1: (TS28, knock-in reporter) PMID:24194600; (TS28, northern) PMID:7577669
- Cavin3: (TS28, knock-in reporter) PMID:24194600
- Evl: (TS28, western) PMID:10069337
- P4ha1: (TS27, RT-PCR) PMID:41999892; (TS28, RT-PCR) PMID:41999892
- Commd6 (COMM domain containing 6): (TS28, northern) PMID:11829485
- Plekhj1: (TS28, RT-PCR) PMID:11602354
- Egfl8: (TS28, RT-PCR) PMID:15162510
- Kcnab2: (TS28, RT-PCR)
- Arhgef1 (Rho guanine nucleotide exchange factor 1): (TS28, western) PMID:27489999
- Prss8: (TS28, RT-PCR) PMID:20152175
- Paqr7: (TS28, knock-in reporter) PMID:24194600; (TS28, RT-PCR) PMID:18769639; 1 more
- Satb1: (TS28, knock-in reporter) PMID:24194600
- Krit1: (TS24, RNA in situ) PMID:12204286; (TS28, RNA in situ) PMID:12204286; 2 more
- Ube2b: (TS28, knock-in reporter) PMID:24194600
- Cyp1a1: (TS28, RT-PCR) PMID:12745259; (TS28, RT-PCR) PMID:15752708
- Timeless: (TS28, northern) PMID:9856465; (TS28, northern) PMID:9891984; 1 more
- Tacc2 (transforming, acidic coiled-coil containing protein 2): (TS28, northern) PMID:11847113
- Tcf12: (TS28, northern) PMID:8001124
- Sema4d: (TS28, RNase protection) PMID:8969198
- Cd7: (TS28, RT-PCR)
- Plpp7: (TS28, RT-PCR) PMID:33514739
- Id4: (TS28, RT-PCR) PMID:8139914; (TS28, northern) PMID:8139914; 1 more
- Smim40: (TS28, RT-PCR) PMID:15112104
- Lrp4: (TS26, RT-PCR) PMID:30352686
- Scpep1: (TS28, western) PMID:16461364; (TS28, immunohistochemistry) PMID:16461364
- Cd8a: (TS28, immunohistochemistry) PMID:34037780; (TS28, RT-PCR)
- Sphk2: (TS28, northern) PMID:10751414
- Gm40264: (TS28, RT-PCR) PMID:28335007
- Lst1: (TS28, knock-in reporter) PMID:24194600
- Cd200: (TS28, RT-PCR) PMID:31202927
- Tmem222: (TS28, knock-in reporter) PMID:24194600
- Adk: (TS28, RT-PCR)
- Tle5: (TS28, northern) PMID:7916324; (TS28, northern) PMID:8369224
- Wnt11: (TS28, RT-PCR) PMID:34861058; (TS28, RT-PCR); 1 more
- Phc3: (TS28, knock-in reporter) PMID:24194600
- Nrgnos: (TS28, RT-PCR) PMID:20693275
- Gdi1: (TS28, northern) PMID:7543319
- Mrfap1: (TS28, western) PMID:15367658
- Osbpl3: (TS28, RT-PCR) PMID:12215260
- Nbl1: (TS28, RNase protection) PMID:9831647
- Alox5ap: (TS27, RNA in situ) PMID:19358825; (TS26, RNA in situ) PMID:19358825; 1 more
- Nfu1: (TS28, northern) PMID:12915448
- Rilpl2: (TS28, knock-in reporter) PMID:24194600
- Fam20c: (TS28, knock-in reporter) PMID:24194600
- S100a6: (TS28, knock-in reporter) PMID:24194600
- Ptbp2: (TS28, northern) PMID:11231079
- Fbxl5: (TS28, RT-PCR) PMID:23135277
- Osbp: (TS28, RT-PCR) PMID:12215260
- Fat1: (TS28, RT-PCR) PMID:16059920
- Il13ra2: (TS28, northern) PMID:9725226; (TS28, RT-PCR) PMID:9725226
- Jak2: (TS28, RT-PCR)
- Six5: (TS28, RT-PCR) PMID:9158137
- Uts2: (TS28, knock-in reporter) PMID:24194600
- S1pr1: (TS28, northern) PMID:11443127; (TS28, northern) PMID:9226368; 1 more
- Il33: (TS28, knock-in reporter) PMID:24194600
- Slc16a3: (TS28, RT-PCR) PMID:31202927
- Nkx2-5: (TS28, RT-PCR) PMID:10068637
- Cyba: (TS24, RT-PCR) PMID:10447107; (TS26, RT-PCR) PMID:10447107
- Sos2: (TS28, northern) PMID:1631150
- Mrps33 (mitochondrial ribosomal protein S33): (TS28, northern) PMID:10217254
- Extl2: (TS28, RT-PCR) PMID:10965119; (TS28, northern) PMID:10965119; 1 more
- Nde1: (TS28, northern) PMID:11163258
- Kpna2: (TS28, RT-PCR)
- Dffa: (TS28, northern) PMID:10601318
- Ccnb1: (TS28, RT-PCR); (TS28, northern) PMID:1280449; 1 more
- Pcyt1b: (TS28, RT-PCR) PMID:12842190; (TS28, northern) PMID:12842190
- Eif2ak2: (TS28, RT-PCR) PMID:12161430
- BB283400: (TS28, RT-PCR) PMID:28819115
- Tert: (TS28, RT-PCR) PMID:9724727; (TS28, western) PMID:9724727; 2 more
- Arf6: (TS28, western) PMID:21069828; (TS27, RNA in situ) PMID:21069828
- Fam220a: (TS28, northern) PMID:23917203; (TS28, western) PMID:23917203
- Ly6c1: (TS28, immunohistochemistry) PMID:11139227
- Lmo7: (TS28, northern) PMID:11829485
- Ppp4r2: (TS28, knock-in reporter) PMID:24194600
- Mea1: (TS28, RT-PCR)
- Mpl (Mpl proto-oncogene, thrombopoietin receptor): (TS28, RT-PCR) PMID:20667107; (TS28, northern) PMID:7862460; 2 more
- Msln: (TS28, northern) PMID:10733593
- Timp4: (TS28, RT-PCR) PMID:11988080
- Nemf: (TS28, knock-in reporter) PMID:24194600
- Ush1g: (TS28, RT-PCR) PMID:12588793
- Ndufa7: (TS28, RT-PCR) PMID:15112104
- Trip13: (TS28, knock-in reporter) PMID:24194600; (TS28, RT-PCR) PMID:17696610
- Wdr19: (TS28, northern) PMID:12906858
- Oas1g: (TS28, RT-PCR) PMID:7930758; (TS28, western) PMID:7930758
- Pknox1: (TS28, RNase protection) PMID:10381567
- Cox4i1: (TS28, knock-in reporter) PMID:24194600; (TS28, RT-PCR)
- Trac (T cell receptor alpha constant): (TS28, RT-PCR)
- Yes1: (TS28, northern) PMID:8570184
- Hddc3: (TS28, knock-in reporter) PMID:24194600
- Pcna: (TS28, northern) PMID:10891596
- Piwil1: (TS28, northern) PMID:11578866
- Notch2: (TS28, northern) PMID:11713346; (TS28, RT-PCR) PMID:19020777; 1 more
- C4b: (TS27, RT-PCR) PMID:8138038; (TS28, RT-PCR) PMID:8138038
- Emp3: (TS28, northern) PMID:9204931
- Parva: (TS28, northern) PMID:11171322
- Tm9sf1: (TS28, western) PMID:38719197
- Ebf1: (TS28, RT-PCR) PMID:14512296
- Btg3: (TS28, northern) PMID:9632145
- Cbfb: (TS28, northern) PMID:7862157
- Cct6b: (TS28, RT-PCR) PMID:12383505
- Rgp1: (TS28, knock-in reporter) PMID:24194600
- Tgif1: (TS28, northern) PMID:8901052; (TS27, RT-PCR) PMID:15749073; 2 more
- Zfhx2: (TS28, northern) PMID:16257534; (TS28, RT-PCR) PMID:23300874
- H2-Q1: (TS28, RT-PCR) PMID:18416856
- Brd2: (TS28, northern) PMID:9811568
- Tsg101: (TS28, RT-PCR)
- Aurkb: (TS28, RT-PCR); (TS28, RT-PCR) PMID:8647446
- Tle2: (TS28, northern) PMID:11486032
- Lnx1: (TS28, northern) PMID:9535908
